Organism: Macaca mulatta
Source: Gene Ontology annotations
Aspect: biological process
Evidence codes: IEA electronic annotation

Genes annotated directly: involved in, IEA (4):
- TNFRSF1A (TNF receptor superfamily member 1A)
- TBX20 (T-box transcription factor 20)
- BMPR2 (bone morphogenetic protein receptor type 2)
- RBPJ (recombination signal binding protein for immunoglobulin kappa J region)

Further genes annotated to more specific terms (24):
ADAMTS5, TGFBR2, TIE1, ADAMTS19, EFNA1, GATA5, SNAI2, RB1, BMP4, DLL4, GATA4, SMAD6, NOTCH1, SNAI1, RHOA, SMAD2, EMILIN1, SOX9, ELN, SLIT2, HEY2, SLIT3, TGFB1, GATA3

GO term: aortic valve development
The progression of the aortic valve over time, from its formation to the mature structure.
Identifier: GO:0003176
Parent terms: is a semi-lunar valve development
Child terms with annotated genes: aortic valve morphogenesis (25)
